tRNA-uridine aminocarboxypropyltransferase activity
Escherichia coli K-12, Gene Ontology annotations

Catalysis of the reaction: a uridine in tRNA + S-adenosyl-L-methionine = a 3-[(3S)-3-amino-3-carboxypropyl]uridine in tRNA + S-methyl-5'-thioadenosine + H+.

Identifier: GO:0016432
Parent terms: is a transferase activity, transferring alkyl or aryl (other than methyl) groups; is a catalytic activity, acting on a tRNA
Aspect: molecular function
Evidence codes: EXP inferred from experiment; IDA direct assay; IEA electronic annotation

Genes annotated directly (1):
- tapT (tRNA 3-amino-3-carboxypropyltransferase): enables, IDA PMID:31804502; IDA PMID:31863583; EXP PMID:4597321; IEA
